Fc epsilon receptor mediated signaling pathway
Homo sapiens, Rat Genome Database Pathway Ontology annotations

The signaling cascade initiated by an activated Fc epsilon receptor. Fc receptors are classified by the type of antibody they recognize; thus, Fc epsilon receptors bind IgE antibody.

Identifier: PW:0001151
Parent terms: is a Fc receptor mediated signaling pathway
Evidence codes: EXP inferred from experiment

Genes annotated directly: EXP from SMPDB (42):
- MAP2K3 (mitogen-activated protein kinase kinase 3)
- FCER1G (Fc epsilon receptor Ig)
- BTK (Bruton tyrosine kinase)
- HRAS (HRas proto-oncogene, GTPase)
- LYN (LYN proto-oncogene, Src family tyrosine kinase)
- PIK3R1 (phosphoinositide-3-kinase regulatory subunit 1)
- VAV3 (vav guanine nucleotide exchange factor 3)
- FCER1A (Fc epsilon receptor Ia)
- RAF1 (Raf-1 proto-oncogene, serine/threonine kinase)
- MAP2K7 (mitogen-activated protein kinase kinase 7)
- AKT1 (AKT serine/threonine kinase 1)
- MAP2K4 (mitogen-activated protein kinase kinase 4)
- GAB2 (GRB2 associated binding protein 2)
- PLCG1 (phospholipase C gamma 1)
- FYN (FYN proto-oncogene, Src family tyrosine kinase)
- GRB2 (growth factor receptor bound protein 2)
- NRAS (NRAS proto-oncogene, GTPase)
- SOS1 (SOS Ras/Rac guanine nucleotide exchange factor 1)
- MAPK14 (mitogen-activated protein kinase 14)
- INPP5D (inositol polyphosphate-5-phosphatase D)
- PRKCA (protein kinase C alpha)
- MAP2K1 (mitogen-activated protein kinase kinase 1)
- MAP2K6 (mitogen-activated protein kinase kinase 6)
- MAPK8 (mitogen-activated protein kinase 8)
- LCP2 (lymphocyte cytosolic protein 2)
- IL3 (interleukin 3)
- PIK3CA (phosphatidylinositol-4,5-bisphosphate 3-kinase catalytic subunit alpha)
- LAT (linker for activation of T cells)
- KRAS (KRas proto-oncogene, GTPase)
- MAPK1 (mitogen-activated protein kinase 1)
- PDK1 (pyruvate dehydrogenase kinase 1)
- IL4 (interleukin 4)
- IL5 (interleukin 5)
- PLA2G4A (phospholipase A2 group IVA)
- CSF2 (colony stimulating factor 2)
- IGHE (immunoglobulin heavy constant epsilon)
- MS4A2 (membrane spanning 4-domains A2)
- IL13 (interleukin 13)
- MAP2K2 (mitogen-activated protein kinase kinase 2)
- RAC1 (Rac family small GTPase 1)
- TNF (tumor necrosis factor)
- SYK (spleen associated tyrosine kinase)
